Classic progressive supranuclear palsy syndrome
Homo sapiens, Orphanet rare diseases and associated genes

A classical form of progressive supranuclear palsy (PSP), a rare late-onset neurodegenerative disease, characterized by slowing of vertical saccadic eye movements, falls due to postural instability, axial akinetic-rigid syndrome, and cognitive impairment. Difficulties in speech and swallowing may develop.

Identifier: ORPHA:240071
Parent terms: is a Progressive supranuclear palsy

Associated genes (1):
- MAPT (microtubule associated protein tau): major susceptibility factor
